Cancer stem cell, Undefined, Head And Neck Squamous Cell Carcinoma
Mus musculus, CellMarker 2.0

Papers: The challenge of tumor heterogeneity--different phenotypes of cancer stem cells in a head and neck squamous cell carcinoma xenograft mouse model. In vivo (Athens, Greece) 2012 (PMID 22773573) | Strategies for isolating and enriching cancer stem cells: well begun is half done. Stem cells and development 2013 (PMID 23540661)
Tissue: Undefined
Condition: Head And Neck Squamous Cell Carcinoma

Marker genes (5):
- Pecam1 (platelet/endothelial cell adhesion molecule 1): experiment (PMID 22773573)
- Cd44 (CD44 antigen): experiment (PMID 22773573); review (PMID 23540661)
- Egfr (epidermal growth factor receptor): experiment (PMID 22773573)
- Aldh1a1 (aldehyde dehydrogenase family 1, subfamily A1): experiment (PMID 22773573)
- Mki67 (antigen identified by monoclonal antibody Ki 67): reported as Ki67; experiment (PMID 22773573)
